# sparse hair

Organism: Mus musculus
Source: Mouse Genome Informatics, Mammalian Phenotype annotations of single-gene genotypes

body hair that is less dense; may be due to reduced follicle numbers or due to the inability to retain some of the hairs of the coat over time

Genes whose perturbation gives this phenotype (114):
- Acd (adrenocortical dysplasia): Acd<acd>/Acd<acd>
- Aifm1 (apoptosis-inducing factor, mitochondrion-associated 1): Aifm1<Hq>/Aifm1<Hq>; Aifm1<Hq>/Y; Aifm1<Hq>/Aifm1<+>
- ao (apampischo): ao/ao PMID:5800997
- ap (alopecia periodica): ap/ap
- aphl: aphl/aphl
- Ass1 (argininosuccinate synthetase 1): Ass1<fold>/Ass1<fold>; Ass1<fold>/Ass1<fold> PMID:20724589; Ass1<bar>/Ass1<fold> PMID:20724589
- at (atrichosis): at/at
- B4galt1 (UDP-Gal:betaGlcNAc beta 1,4- galactosyltransferase, polypeptide 1): B4galt1<tm1Shur>/B4galt1<tm1Shur> PMID:9013935
- ba (bare): ba/ba
- Bcat2 (branched chain aminotransferase 2, mitochondrial): Bcat2<m1Ytc>/Bcat2<m1Ytc> PMID:14755340
- Bda (bald arthritic): Bda/Bda<+>; Bda/Bda
- Bhrd: Bhrd/Y; Bhrd/Bhrd
- carc: carc/carc PMID:16972005
- Cd109 (CD109 antigen): Cd109<tm1Mat>/Cd109<tm1Mat> PMID:22846721
- Clcn1 (chloride channel, voltage-sensitive 1): Clcn1<adr-mto9J>/Clcn1<adr-mto9J>
- Clps (colipase, pancreatic): Clps<tm1Lowe>/Clps<tm1Lowe> PMID:11751900
- cls: cls/cls
- Col17a1 (collagen, type XVII, alpha 1): Col17a1<tm1Shzu>/Col17a1<tm1Shzu> PMID:17322897; Col17a1<tm1Tiin>/Col17a1<tm1Tiin> PMID:25310407
- Cst6 (cystatin E/M): Cst6<ichq>/Cst6<+> PMID:9212754
- Cstza: Cstza/Cstza<+>
- Ctc1 (CTS telomere maintenance complex component 1): Ctc1<tm1.1Schg>/Ctc1<tm1.1Schg> PMID:22531781
- Ctsl (cathepsin L): Ctsl<nkt>/Ctsl<nkt> PMID:10199917; Ctsl<nkt>/Ctsl<nkt> PMID:12163394
- Cux1 (cut-like homeobox 1): Cux1<tm1Mbu>/Cux1<tm1Mbu> PMID:11544187
- Degs1 (delta 4-desaturase, sphingolipid 1): Degs1<Gt(OST368559)Lex>/Degs1<Gt(OST368559)Lex> PMID:17339025
- Dgat1 (diacylglycerol O-acyltransferase 1): Dgat1<tm1Far>/Dgat1<tm1Far> PMID:19028692
- dny: dny/dny PMID:7544943
- Dsg3 (desmoglein 3): Dsg3<bal-Pas>/Dsg3<bal-Pas> PMID:9284099; Dsg3<bal>/Dsg3<bal>; Dsg3<sqk>/Dsg3<sqk> PMID:25542773
- Dsg4 (desmoglein 4): Dsg4<lah-J>/Dsg4<lah-J> PMID:10839719; Dsg4<lah>/Dsg4<lah> PMID:8752833; Dsg4<tbird>/Dsg4<tbird>
- Dsp (desmoplakin): Dsp<rul>/Dsp<rul> PMID:25659760
- Eda (ectodysplasin-A): Eda<Ta-J>/Y; Eda<Ta-J>/Eda<+>
- Edar (ectodysplasin-A receptor): Edar<dl>/Edar<dl> PMID:5361555; Edar<Tg(OVE1B)Ove>/Edar<Tg(OVE1B)Ove> PMID:2622338
- Edaradd (EDAR associated via death domain): Edaradd<cr-3J>/Edaradd<cr-3J>; Edaradd<cr>/Edaradd<cr> PMID:24539712
- Egfr (epidermal growth factor receptor): Egfr<tm2(EGFR)Wag>/Egfr<tm2(EGFR)Wag> PMID:12925580
- Elovl3 (ELOVL fatty acid elongase 3): Elovl3<tm1Jaco>/Elovl3<tm1Jaco> PMID:14581464
- Ercc2 (excision repair cross-complementing rodent repair deficiency, complementation group 2): Ercc2<tm2(ERCC2)Jhjh>/Ercc2<tm2(ERCC2)Jhjh> PMID:17020410
- Fa2h (fatty acid 2-hydroxylase): Fa2h<tm1Meck>/Fa2h<tm1Meck> PMID:21628453
- fd (fur deficient): fd/fd; fd<2J>/fd<2J>
- Foxe1 (forkhead box E1): Foxe1<tm1Rdl>/Foxe1<tm1Rdl> PMID:15367491
- Frem2 (Fras1 related extracellular matrix protein 2): Frem2<my-F11>/Frem2<my-F11> PMID:16087869
- Frl (furloss): Frl<a>/Frl<+> PMID:6863894; Frl<b>/Frl<+> PMID:6863894; Frl<c>/Frl<+> PMID:6863894
- Grhl1 (grainyhead like transcription factor 1): Grhl1<tm1Jane>/Grhl1<tm1Jane> PMID:18288204; Grhl1<m1J>/Grhl1<m1J>
- gs (glabrous): gs/gs
- Gsdma3 (gasdermin A3): Gsdma3<Bsk>/Gsdma3<+>; Gsdma3<Bsk>/Gsdma3<Bsk>; Gsdma3<Rim3>/Gsdma3<+> PMID:9434940
- Gsfrco010: Gsfrco010/Gsfrco010<+>
- Hoxc13 (homeobox C13): Hoxc13<tm3Mrc>/Hoxc13<+> PMID:9789037; Hoxc13<tm3.1Mrc>/Hoxc13<+> PMID:9789037
- Hr (Hr, lysine demethylase and nuclear receptor corepressor): Hr<ba>/Hr<ba>; Hr<Hp>/Hr<+> PMID:19513791; Hr<N>/Hr<+> PMID:6863894
- Htra2 (HtrA serine peptidase 2): Htra2<tm1Jdo>/Htra2<tm1Jdo> PMID:15509788
- Idua (iduronidase, alpha-L): Idua<tm1Clk>/Idua<tm1Clk> PMID:9660052
- iec: iec/iec
- Ikbkg (inhibitor of kappaB kinase gamma): Ikbkg<tm1Mka>/Ikbkg<+> PMID:10911991
- Inhba (inhibin beta-A): Inhba<tm2Zuk>/Inhba<tm2Zuk> PMID:10932194; Inhba<tm1Zuk>/Inhba<tm2Zuk> PMID:10932194
- Itpkb (inositol 1,4,5-trisphosphate 3-kinase B): Itpkb<tm1Ssch>/Itpkb<tm1Ssch> PMID:14517551
- Itpr3 (inositol 1,4,5-triphosphate receptor 3): Itpr3<tf>/Itpr3<tf>
- jb (juvenile bare): jb/jb PMID:9656467
- jd (juvenile depilation): jd/jd
- Kl (klotho): Kl<kl>/Kl<kl> PMID:9363890
- Krt76 (keratin 76): Krt76<tm1a(KOMP)Wtsi>/Krt76<+> PMID:25340873
- Ksr1 (kinase suppressor of ras 1): Ksr1<tm1Kole>/Ksr1<tm1Kole> PMID:12874031
- Lbr (lamin B receptor): Lbr<ic-J>/Lbr<ic-J> PMID:12490533; Lbr<ic-J>/Lbr<ic-J> PMID:17403717
- Lmna (lamin A): Lmna<Dhe>/Lmna<+> PMID:20376364
- Lrp6 (low density lipoprotein receptor-related protein 6): Lrp6<Cd>/Lrp6<Cd> PMID:5893447
- Mcm2 (minichromosome maintenance complex component 2): Mcm2<tm1(cre/ERT2)Scpr>/Mcm2<tm1(cre/ERT2)Scpr> PMID:17717065
- Mplkip (M-phase specific PLK1 intereacting protein): Mplkip<em2Nimo>/Mplkip<em2Nimo> PMID:37369199
- Mthfr (methylenetetrahydrofolate reductase): Mthfr<tm1Rzn>/Mthfr<tm1Rzn> PMID:11181567
- Nags (N-acetylglutamate synthase): Nags<tm1(KOMP)Vlcg>/Nags<tm1(KOMP)Vlcg> PMID:22503289
- Ndufs4 (NADH:ubiquinone oxidoreductase core subunit S4): Ndufs4<tm1.1Rpa>/Ndufs4<tm1.1Rpa> PMID:18396137
- Nek1 (NIMA (never in mitosis gene a)-related expressed kinase 1): Nek1<kat>/Nek1<kat> PMID:9070925
- Ng (nackig): Ng/Ng<+> PMID:686820
- olt (oligotriche): olt/olt PMID:19002527
- Otc (ornithine transcarbamylase): Otc<spf-ash>/Y PMID:3162766; Otc<spf-ash>/Otc<+> PMID:4603259; Otc<spf>/Y PMID:7707692; 4 more
- Pdx1 (pancreatic and duodenal homeobox 1): Pdx1<tm1Cvw>/Pdx1<tm1Cvw> PMID:8631275; Pdx1<tm2Cvw>/Pdx1<tm2Cvw> PMID:8631275
- Pkp3 (plakophilin 3): Pkp3<tm1.1Fvr>/Pkp3<tm1.1Fvr> PMID:18079750
- Pld4 (phospholipase D family member 4): Pld4<thss>/Pld4<thss>
- Ppp1r13l (protein phosphatase 1, regulatory subunit 13 like): Ppp1r13l<wa3-J>/Ppp1r13l<wa3-J> PMID:28069640
- Prss8 (serine protease 8 (prostasin)): Prss8<fr>/Prss8<fr>; Prss8<fr>/Prss8<tm1.1Hum> PMID:20201958; Prss8<tm1.1Bug>/Prss8<tm1.1Bug> PMID:24706745; 1 more
- psds1l: psds1l/psds1l
- Rhbdf2 (rhomboid 5 homolog 2): Rhbdf2<Uncv>/Rhbdf2<+> PMID:10425919
- Rora (RAR-related orphan receptor alpha): Rora<tm1Mba>/Rora<tm1Mba> PMID:9520475
- Runx3 (runt related transcription factor 3): Runx3<tm1Yg>/Runx3<tm1Yg> PMID:15937937
- Sack1h (scaffolding CK1 anchoring protein H): Fam83h<tm1.1Jpsi>/Fam83h<tm1.1Jpsi> PMID:26788537
- Scd1 (stearoyl-Coenzyme A desaturase 1): Scd1<ab-Xyk>/Scd1<ab-Xyk> PMID:15278437; Scd1<ab-2J>/Scd1<ab-2J> PMID:10854228; Scd1<ab-J>/Scd1<ab-J> PMID:10854228
- Scd2 (stearoyl-Coenzyme A desaturase 2): Scd2<swty>/Scd2<swty>
- Scg5 (secretogranin V): Scg5<tm1Led>/Scg5<tm1Led> PMID:12021197
- sch (scant hair): sch/sch
- Sfn (stratifin): Sfn<Er>/Sfn<+>
- Sgk3 (serum/glucocorticoid regulated kinase 3): Sgk3<fz-ica>/Sgk3<fz-ica> PMID:16026577; Sgk3<tm1Dpea>/Sgk3<tm1Dpea> PMID:15240817; Sgk3<tm1Okad>/Sgk3<tm1Okad> PMID:16103225; 2 more
- Sha (shaven): Sha/Sha
- Shby: Shby/Shby<+>; Shby/Shby; Shby<2H>/Shby<+>
- Sk: Sk/Sk<+>
- Slc27a4 (solute carrier family 27 (fatty acid transporter), member 4): Slc27a4<wrfr>/Slc27a4<wrfr> PMID:12697906
- snthr: snthr/snthr PMID:15541636
- snthr2: snthr2/snthr2 PMID:15541636
- Sox18 (SRY (sex determining region Y)-box 18): Sox18<Mhdadcc1>/Sox18<Mhdadcc1> PMID:12533510; Sox18<Ra>/Sox18<+>; Sox18<Ra-Op>/Sox18<+>; 2 more
- spc (sparse coat): spc/spc PMID:16028229
- Spink1 (serine peptidase inhibitor, Kazal type 1): Spink1<tm1Kymm>/Spink1<tm1Kymm> PMID:16083722
- Stat5b (signal transducer and activator of transcription 5B): Stat5b<tm1Hwd>/Stat5b<tm1Hwd> PMID:9207075
- Stol: Stol<1Jrt>/Y; Stol<1Jrt>/Stol<1Jrt>
- Tabl: Tabl/Y
- Tal1 (T cell acute lymphocytic leukemia 1): Tal1<Hpt>/Tal1<+>; Tal1<Hpt>/Tal1<Hpt>
- tbare: tbare/tbare
- Tbk1 (TANK-binding kinase 1): Tbk1<tm1.1Lex>/Tbk1<tm1.1Lex> PMID:20651301
- thf (thin fur): thf/thf PMID:5031320
- thnh: thnh/thnh
- Tmem79 (transmembrane protein 79): Tmem79<m1J>/Tmem79<m1J>
- Tmprss6 (transmembrane serine protease 6): Tmprss6<m3Btlr>/Tmprss6<m3Btlr>
- Trp53 (transformation related protein 53): Trp53<tm1Ldo>/Trp53<+> PMID:11780111
- Trps1 (transcriptional repressor GATA binding 1): Trps1<tm1Ymur>/Trps1<+> PMID:17997399
- Ttc7 (tetratricopeptide repeat domain 7): Ttc7<fsn-Jic>/Ttc7<fsn-Jic> PMID:16093647
- Twist2 (twist basic helix-loop-helix transcription factor 2): Twist2<tm1(cre)Dor>/Twist2<tm1(cre)Dor> PMID:12553906; Twist2<tm1(cre)Dor>/Twist2<tm1(cre)Dor> PMID:20691403
- wal (waved alopecia): wal/wal PMID:16028229
- Xlhl: Xlhl/Y; Xlhl/Xlhl
- Zdhhc13 (zinc finger, DHHC domain containing 13): Zdhhc13<skc4>/Zdhhc13<skc4> PMID:20548961; Zdhhc13<Gt(AC0492)Wtsi>/Zdhhc13<Gt(AC0492)Wtsi> PMID:23077216
- Zdhhc21 (zinc finger, DHHC domain containing 21): Zdhhc21<dep>/Zdhhc21<dep>
- Zeb1 (zinc finger E-box binding homeobox 1): Zeb1<Tw>/Zeb1<+> PMID:10669096

Identifier: MP:0000416
Synonyms: sparse fur; thin coat
Parent terms: is a abnormal hair growth
